Organism: Candida albicans SC5314
Source: Gene Ontology annotations
Aspect: cellular component
Evidence codes: IEA electronic annotation

Genes annotated directly: located in, IEA (16):
- APC1 (anaphase promoting complex subunit 1)
- CAALFM_C101590CA (DNA-directed RNA polymerase II subunit RPB2)
- CAALFM_C105750CA (uncharacterized protein)
- CAALFM_C405340WA (anaphase promoting complex subunit)
- CAALFM_CR06450WA (polynucleotide 5'-hydroxyl-kinase)
- ESA1 (NuA4 histone acetyltransferase complex catalytic subunit)
- HDA1 (histone deacetylase)
- HHT2 (histone)
- HHT21 (Hht21p)
- HST1 (histone deacetylase)
- HST2 (histone deacetylase)
- HST3 (NAD-dependent histone deacetylase)
- HTA1 (Hta1p)
- PDS5 (Pds5p)
- SIN3 (transcriptional regulator)
- SPT6 (chromatin-remodeling histone chaperone)

GO term: pericentric heterochromatin
Heterochromatin that is located adjacent to the CENP-A rich centromere 'central core' and characterized by methylated H3 histone at lysine 9 (H3K9me2/H3K9me3).
Identifier: GO:0005721
Synonyms: centric heterochromatin; centromeric heterochromatin
Parent terms: is a heterochromatin; part of chromosome, centromeric region
